regulation of synaptic membrane adhesion
Bos taurus, Gene Ontology annotations

Any process that modulates the frequency, rate or extent of adhesion between pre- and post-synaptic membranes.

Identifier: GO:0099179
Synonyms: regulation of synapse adhesion between pre- and post-synapse
Parent terms: is a regulation of cell-cell adhesion; is a regulation of synapse organization
Regulates: regulates synaptic membrane adhesion
Aspect: biological process
Evidence codes: IEA electronic annotation

Genes annotated directly (1):
- MDGA1 (MAM domain containing glycosylphosphatidylinositol anchor 1): involved in, IEA
